PMC9459384-Table5.XLSX-Foglio1-t-miRNAs Down-Regulated Target N 35
Homo sapiens, Enrichr library Rummagene signatures

Study: PMC9459384
Set type: gene sets mined from supplementary tables of open-access papers
Resource: https://rummagene.com/

Labelled down (39):
SATB2, ZNF394, BTBD2, PDE1B, ABCA1, CASTOR2, BCAS3, PEX5L, TRPC4AP, ROS1, RBM20, CDK16, GRWD1, ZNF281, CASTOR3P, DCAF7, PPP1R9A, FOXP1, NF2, SP1, CROT, BCL2L1, GLCCI1, SMO, HADHB,
ABHD2, ZNF91, FGF1, USH1G, ZNF99, EPHB3, ZNF107, UBE4A, CLU, ZNF729, ZC3H12C, SLC27A4, ZNF208, ADAM12
